Gene set: TG(20:3(5Z,8Z,11Z)/20:3n6/18:4(6Z,9Z,12Z,15Z))
Species: Homo sapiens
Database: Harmonizome dataset HMDB Metabolites of Enzymes
Link: http://www.hmdb.ca/metabolites/HMDB51205
Set type: metabolite
Association: protein-metabolite associations by manual literature curation
Measurement: association by literature curation

Genes (34):
- CPT2 (carnitine palmitoyltransferase 2)
- PLB1 (phospholipase B1)
- PNLIPRP1 (pancreatic lipase related protein 1)
- CPT1A (carnitine palmitoyltransferase 1A)
- LIPF (lipase F, gastric type)
- APOA5 (apolipoprotein A5)
- MGLL (monoglyceride lipase)
- PNLIP (pancreatic lipase)
- MOGAT1 (monoacylglycerol O-acyltransferase 1)
- CEL (carboxyl ester lipase)
- APOA1 (apolipoprotein A1)
- PNPLA4 (patatin like domain 4, phospholipase and triacylglycerol lipase)
- MOGAT2 (monoacylglycerol O-acyltransferase 2)
- APOB (apolipoprotein B)
- CPT1B (carnitine palmitoyltransferase 1B)
- PNPLA3 (patatin like domain 3, 1-acylglycerol-3-phosphate O-acyltransferase)
- LPL (lipoprotein lipase)
- MTTP (microsomal triglyceride transfer protein)
- CD36 (CD36 molecule (CD36 blood group))
- LIPE (lipase E, hormone sensitive type)
- LIPC (lipase C, hepatic type)
- DGAT2 (diacylglycerol O-acyltransferase 2)
- DGAT1 (diacylglycerol O-acyltransferase 1)
- PNLIPRP2 (pancreatic lipase related protein 2 (gene/pseudogene))
- LIPA (lipase A, lysosomal acid type)
- APOE (apolipoprotein E)
- LIPG (lipase G, endothelial type)
- MOGAT3 (monoacylglycerol O-acyltransferase 3)
- CETP (cholesteryl ester transfer protein)
- SLC27A1 (solute carrier family 27 member 1)
- APOC3 (apolipoprotein C3)
- CES1 (carboxylesterase 1)
- P4HB (prolyl 4-hydroxylase subunit beta)
- APOA4 (apolipoprotein A4)
